# MAPK signaling pathway

Organism: Homo sapiens
Source: Enrichr library BioPlanet 2019
Set type: genes taking part in a curated pathway
Resource: https://tripod.nih.gov/bioplanet/

Genes (314):
ACVR1B, ACVR1C, AKT1, AKT2, AKT3, ARAF, ARRB1, ARRB2, ATF1, ATF2, ATF4, BDNF, BORCS8-MEF2B, BRAF, CACNA1A, CACNA1B, CACNA1C, CACNA1D, CACNA1E, CACNA1F, CACNA1G, CACNA1H, CACNA1I, CACNA1S, CACNA2D1,
CACNA2D2, CACNA2D3, CACNA2D4, CACNB1, CACNB2, CACNB3, CACNB4, CACNG1, CACNG2, CACNG3, CACNG4, CACNG5, CACNG6, CACNG7, CACNG8, CASP1, CASP2, CASP3, CASP6, CASP7, CASP8, CASP9, CD14, CDC25B, CDC42,
CHP1, CHP2, CHUK, CREB1, CRK, CRKL, DAXX, DDIT3, DUSP1, DUSP10, DUSP14, DUSP16, DUSP2, DUSP3, DUSP4, DUSP5, DUSP6, DUSP7, DUSP8, DUSP9, ECSIT, EEF2K, EGF, EGFR, EIF4E,
EIF4EBP1, ELK1, ELK4, FAS, FASLG, FGF1, FGF10, FGF11, FGF12, FGF13, FGF14, FGF16, FGF17, FGF18, FGF19, FGF2, FGF20, FGF21, FGF22, FGF23, FGF3, FGF4, FGF5, FGF6, FGF7,
FGF8, FGF9, FGFR1, FGFR2, FGFR3, FGFR4, FLNA, FLNB, FLNC, FOS, GADD45A, GADD45B, GADD45G, GCK, GNA12, GNG12, GRB2, H3-3A, H3-3B, HMGN1, HRAS, HSPA1A, HSPA1B, HSPA1L, HSPA2,
HSPA5, HSPA6, HSPA8, HSPB1, HSPB2, IKBKB, IKBKG, IL1A, IL1B, IL1R1, IL1R2, JMJD7-PLA2G4B, JUN, JUND, KRAS, LAMTOR3, MAP2, MAP2K1, MAP2K2, MAP2K3, MAP2K4, MAP2K5, MAP2K6, MAP2K7, MAP3K1,
MAP3K10, MAP3K11, MAP3K12, MAP3K13, MAP3K14, MAP3K2, MAP3K20, MAP3K3, MAP3K4, MAP3K5, MAP3K6, MAP3K7, MAP3K8, MAP3K9, MAP4K1, MAP4K2, MAP4K3, MAP4K4, MAPK1, MAPK10, MAPK11, MAPK12, MAPK13, MAPK14, MAPK3,
MAPK4, MAPK6, MAPK7, MAPK8, MAPK8IP1, MAPK8IP2, MAPK8IP3, MAPK9, MAPKAPK2, MAPKAPK3, MAPKAPK5, MAPT, MAX, MBP, MECOM, MEF2A, MEF2C, MEF2D, MINK1, MKNK1, MKNK2, MOS, MRAS, MYC, NF1,
NFATC2, NFATC4, NFKB1, NFKB2, NGF, NLK, NR2C2, NR4A1, NRAS, NTF3, NTF4, NTRK1, NTRK2, PAK1, PAK2, PDGFA, PDGFB, PDGFRA, PDGFRB, PLA2G10, PLA2G12A, PLA2G12B, PLA2G1B, PLA2G2A, PLA2G2C,
PLA2G2D, PLA2G2E, PLA2G2F, PLA2G3, PLA2G4A, PLA2G4B, PLA2G4E, PLA2G5, PLA2G6, PLCB3, PPM1A, PPM1B, PPP3CA, PPP3CB, PPP3CC, PPP3R1, PPP3R2, PPP5C, PRKACA, PRKACB, PRKACG, PRKCA, PRKCB, PRKCD, PRKCG,
PRKCH, PRKCZ, PRKX, PTPN5, PTPN7, PTPRR, RAC1, RAC2, RAC3, RAF1, RALA, RALB, RALGDS, RAP1A, RAP1B, RAP1BL, RAPGEF2, RASA1, RASA2, RASA3, RASGRF1, RASGRF2, RASGRP1, RASGRP2, RASGRP3,
RASGRP4, RELA, RELB, RIPK1, RPS6KA1, RPS6KA2, RPS6KA3, RPS6KA4, RPS6KA5, RPS6KA6, RRAS, RRAS2, SHC1, SIPA1, SOS1, SOS2, SRC, SRF, STAT1, STK3, STK4, STMN1, TAB1, TAB2, TAOK1,
TAOK2, TAOK3, TGFB1, TGFB2, TGFB3, TGFBR1, TGFBR2, TMEM37, TNF, TNFRSF1A, TP53, TRADD, TRAF2, TRAF6
